GO0046628 positive regulation of insulin receptor signaling pathway
Homo sapiens, miEAA, miRWalk GO mature

microRNAs (31):
hsa-let-7a-5p hsa-let-7c-5p hsa-miR-124-3p hsa-miR-125b-5p hsa-miR-126-3p hsa-miR-128-3p hsa-miR-132-3p hsa-miR-138-5p hsa-miR-145-5p hsa-miR-148a-3p hsa-miR-150-5p hsa-miR-152-3p hsa-miR-181a-5p hsa-miR-181b-5p hsa-miR-181c-5p hsa-miR-192-5p hsa-miR-199a-5p hsa-miR-215-5p hsa-miR-216a-5p hsa-miR-217-5p hsa-miR-223-3p hsa-miR-331-3p hsa-miR-34a-5p hsa-miR-449a hsa-miR-449b-5p
hsa-miR-615-5p hsa-miR-7-5p hsa-miR-877-5p hsa-miR-9-5p hsa-miR-93-5p hsa-miR-96-5p
